BL616 (CUL9)
Homo sapiens, Harmonizome dataset NURSA Protein Complexes

Set type: protein complex
Association: protein-protein complex associations by identification of protein in complex recovered using IP-MS
Measurement: protein complex by immuno-precipitation followed by mass spectrometry

Genes (48):
- TOP2A (DNA topoisomerase II alpha)
- ZSCAN5C (zinc finger and SCAN domain containing 5C)
- DCD (dermcidin)
- RBBP7 (RB binding protein 7, chromatin remodeling factor)
- TUBB4B (tubulin beta 4B class IVb)
- MKI67 (marker of proliferation Ki-67)
- TUBB6 (tubulin beta 6 class V)
- HSPA6 (heat shock protein family A (Hsp70) member 6)
- SNU13 (small nuclear ribonucleoprotein 13)
- NEDD1 (NEDD1 gamma-tubulin ring complex targeting factor)
- NOLC1 (nucleolar and coiled-body phosphoprotein 1)
- EEF1A2 (eukaryotic translation elongation factor 1 alpha 2)
- TUBA3E (tubulin alpha 3e)
- DDX5 (DEAD-box helicase 5)
- RPS3 (ribosomal protein S3)
- KCNK17 (potassium two pore domain channel subfamily K member 17)
- CCAR2 (cell cycle and apoptosis regulator 2)
- ACTG2 (actin gamma 2, smooth muscle)
- GAR1 (GAR1 ribonucleoprotein)
- THEMIS (thymocyte selection associated)
- TRIP13 (thyroid hormone receptor interactor 13)
- FHL3 (four and a half LIM domains 3)
- NUMA1 (nuclear mitotic apparatus protein 1)
- NUCLEOLIN (nucleolin multifunctional protein)
- TUBA1C (tubulin alpha 1c)
- HSPA1B (heat shock protein family A (Hsp70) member 1B)
- LMNA (lamin A/C)
- RPS8 (ribosomal protein S8)
- RPL11 (ribosomal protein L11)
- KDM1A (lysine demethylase 1A)
- HSPA2 (heat shock protein family A (Hsp70) member 2)
- CNNM3 (cyclin and CBS domain divalent metal cation transport mediator 3)
- C4B (complement C4B (Chido/Rodgers blood group))
- LRIG1 (leucine rich repeats and immunoglobulin like domains 1)
- RFC2 (replication factor C subunit 2)
- HSPD1 (heat shock protein family D (Hsp60) member 1)
- TUBB (tubulin beta class I)
- HNRNPM (heterogeneous nuclear ribonucleoprotein M)
- FNBP4 (formin binding protein 4)
- LGALS3 (galectin 3)
- PRDX1 (peroxiredoxin 1)
- HSPA8 (heat shock protein family A (Hsp70) member 8)
- VIM (vimentin)
- PHLDB1 (pleckstrin homology like domain family B member 1)
- TUBB2A (tubulin beta 2A class IIa)
- EXOSC4 (exosome component 4)
- HSPA5 (heat shock protein family A (Hsp70) member 5)
- PCBP3 (poly(rC) binding protein 3)
